Organism: Homo sapiens
Source: Enrichr library Rare Diseases GeneRIF Gene Lists
Set type: genes associated with a disease
Resource: https://www.ncbi.nlm.nih.gov/gene/about-generif

Genes (186):
ABCB1, ABCC11, ABL1, AGPAT2, AGTR1, ANGPTL2, ASXL1, ASXL2, AXL, BAALC, BCL2, BCR, BEX2, BLM, BRD4, CADM1, CALR, CAMLG, CARM1, CASP6, CASP8, CCL8, CD200, CD300LF, CD34,
CDC25A, CDK6, CDKN1A, CDKN1B, CEBPA, CFLAR, CLC, CLEC12A, CLEC7A, CNTRL, CSF1R, CSF2, CSF3R, CTNNB1, CXCR4, CYP2B6, CYP3A4, CYP3A5, DAPK1, DEK, DHX33, DLX1, DLX2, DNMT3A, DUSP6,
DYNLT1, EP300, ETV6, FAS, FCAR, FCER1A, FGFR1, FLT3, FYN, G6PC3, GATA1, GATA2, GRN, GSTM1, GSTP1, GSTT1, GZMB, HAVCR2, HDAC2, HIF1A, HLA-A, HLA-B, HLA-C, HLA-DRB1, HOXA4,
HOXA9, HRAS, ID4, IDH1, IDH2, IFIT3, IGF1R, IGFBP2, IL10, IL6, IRF9, ITPR2, JAK2, JARID2, KIT, KMT2A, KMT2D, KRAS, LAIR1, LILRB2, MCL1, MDM2, METTL3, MIR22, MIR29C,
MIRLET7A3, MLLT3, MMP2, MMP9, MN1, MPL, MTHFR, MTOR, MYB, MYC, MYD88, NCOA3, NCOR1, NCOR2, NF1, NOD2, NOS3, NPM1, NQO1, NR0B2, NUP214, NUP98, PIK3CA, PLAUR, PLCB1,
PLCB2, PML, PRAME, PTPN11, PTPN2, PTPN6, PTPRD, RAD51, RARA, RARB, RIPK3, RMI1, RUNX1, RUNX1T1, RUNX2, RXRA, S100A10, SEPTIN9, SETBP1, SFRP1, SH3BP2, SMC3, SOCS1, SPRED1, SRSF2,
STAG1, STAG2, STAP2, STAT1, STAT2, STAT3, STAT5A, STAT5B, TERT, TET2, TGFBR2, TICAM1, TIMP1, TIMP3, TLR2, TLR7, TLR8, TLR9, TNFSF10, TNFSF13, TOP2A, TOP2B, TOP3A, TP53, TP73,
TREM1, U2AF1, UCA1, UNCX, VDR, VEGFC, WT1, XIAP, XRCC3, ZBTB16, ZRSR2

Gene set: Acute myeloblastic leukemia type 6
